Organism: Mus musculus
Source: ChIP-Atlas target genes
Method: ChIP-seq peaks within 1 kb of the transcription start site, averaged over public experiments; at most 1,000 genes are listed

Genes ranked by mean peak score (507):
Asmt, Oasl1, H4f16, Sspn, Ndufs7, H3c15, H3c14, H2ac19, H2ac18, Agbl5, H1f4, H1f3, H4c3, H3f3b, H3c6, Rab8b, H2bc6, H2bc21, H2ac21, H2ac20, H4c11, Tas2r134, Vmn2r4, H2bc18, Poldip3,
Mfap2, H4c14, Alyref2, Mpp7, H3c13, Mob4, Actb, Rdm1, Kat6a, Fyco1, H1f2, H4c18, 9430015G10Rik, H2bc1, H2ac1, Crebzf, Rab11a, Nfat5, Atf4, H4c17, H3c7, Polr2a, Clcn4, Dazap1, H4c4,
H4c1, H3c1, Mapkapk5, Oard1, Nfya, H2bc24, H2bc23, H2ac24, H2ac23, Tex14, Fanci, H3c3, Ubc, Mynn, Ddx23, Gucy2g, H2bc9, Ctnna1, Med16, Ifrd1, H1f5, Ftl1, Nedd8, Gmpr2, Ppp6r3,
Erdr1x, Klf7, H2ax, Timp3, Polr3e, H3c8, Kdm5d, H4c8, Kptn, Mrps25, H2bc4, H2ac6, Banp, Hilpda, Brd3os, Zbtb37, H2bc15, H2ac15, Zbtb22, Setd5, Hrh1, Rpl5, Tmsb10, Sharpin, Maf1,
Atxn2l, H4c12, Chmp4b, Nudt13, Syt3, Lcorl, Hnrnpa0, Zfp341, Prcc, Vps4a, Junb, Hexim2, Tuba1b, H3c11, Rhob, Poc1a, Zscan22, Znfx1, H3c2, Map2k2, Gm3667, Tmem129, Tacc3, Atp5po, Vim,
Rexo2, Ccn1, Sqstm1, Cdca4, Rpl10a, H3c10, Tuba1a, Dusp1, Krr1, Ddx5, H2bc8, H2ac8, Mat2a, Hnrnph1, Eif4a1, Sin3a, Rab11b, Colgalt1, Yme1l1, Mastl, Fscn1, Hmox1, Ttc32, Ier2, Hspa8,
H2bc3, Rps8, Opa3, Zfp869, Hc, Gm13283, Esd, Cyth2, Josd2, Gadd45g, N4bp2l2, H4c6, Tmem120b, Dync1i2, Pfdn5, H2bc13, H2ac13, Pafah2, Parp2, Pank4, Eef1a1, Paip1, Arid5a, Zfp61, Pfkl,
Sp1, Lrp11, H4c2, Ccn2, Rps6kl1, Id1, Cited2, Wasf1, H2bc27, Eif1, Cdc40, Rbm12b1, Hspb1, Cirbp, Ccdc9, Noc2l, Lrch4, Ptma, Cyb5r1, Calcoco1, H2ac25, Snrpa, Slc3a2, Gtf2a1, BC024978,
Chrnb1, Cep95, H1f1, Rpl41, Skint8, Samd14, Ahnak, Rpl12, Lrsam1, H2bc22, H2bc14, H2ac22, Fth1, Capn15, Ncapd2, Mrpl51, Gsta13, Cdk12, Actg1, Zfp628, Phlda1, Sumo3, Slc38a2, Tlr4, B4gat1,
Uhrf1, Elmod2, Dnajb1, Gpr15lg, Ubb, Rfx1, Krtap6-3, Itpk1, Stat3, Nuak1, Lgals1, S100a10, Ddit4, Cracr2a, Tti2, Csf1, Phlda3, Dync1h1, Rps29, H2bc11, H2ac11, Zcchc8, Nudcd1, Mtif3, Eny2,
Baalc, Tsc22d1, Rfx4, Pcif1, Rsrp1, Polg, Hnrnpa2b1, Galnt10, Cbx3, Nfyc, St3gal2, Id3, H1f0, Cnnm2, Ppp1r10, Myh9, Mtf1, Mmachc, H2bc12, H2ac12, Ccdc163, BC004004, Usp38, Sh3bp4, Rps2,
Erg, Gfus, Timm21, Fbxo15, Hmga1b, Hmga1, Rpl11, Ints6, Eps8, Epha2, Dazap2, Gmnn, S100a6, H2ac4, Gpr19, Gabpb2, Rpl23, Rnf111, Nol6, G3bp1, Zfp335, Tmem115, Rpl19, Npm1, Ankle2,
Zfp637, Nme6, Eef2, Spag9, Rpl36, Plcg1, Dusp2, Acp6, Nucleolin, Mettl26, Ing1, Grcc10, Pierce2, Ccpg1, Slc43a2, Ankrd1, Ubxn6, Flnb, Srcap, Ptov1, Ppp2r5c, Smim30, Tmsb4x, Knl1, Kmt2a,
Birc5, Rpl13, Tst, Rabl2, Mpst, Hmgn2, Clpb, Snx4, Cox19, Lrif1, Ifrd2, Rpl34-ps1, Rpl34, Crcp, 1110004F10Rik, U2af1l4, Sptan1, Psenen, Ints9, Hmbox1, Trmt112, Tmtc3, Prdx5, Mdm2, Cep290,
Wbp4, Ppia, Elf1, Cnot1, Zbtb21, Sync, Rps10, Zfp91, Trim41, Speer4f1, Rhog, Lpxn, Anxa1, Vps37c, Bcl2l12, Zbtb8os, Rbbp4, Eef2k, Proser1, Nhlrc3, Ralb, Hsph1, Eid2b, Dnajb12, Acta2,
Txndc9, Ell, Eif5b, Marf1, Slc15a3, S100a4, Pabpc1, Ier3, H3c4, Flot1, Sh2b3, H4c9, Pradc1, Klf15, E2f3, Dnm1l, Dnajb14, Cct7, Vps37b, Slc9d1, Septin2, Rps15a, Hdlbp, Dcun1d2, Sult4a1,
Pik3r2, Dnpep, 4833439L19Rik, Nr1h2, Pex39, Plekhg1, Pcid2, Nup62, Nphp4, Kcnab2, Il4i1b, Cul4a, Atf5, Usp48, Thoc6, Tef, Srsf1, E2f2, Bola1, Adprh, Usp5, Hsp90ab1, Erlin1, Egr1, Skap2,
Abcb8, Trp53inp2, Podnl1, Prr3, Kdg4, Gnl1, Zc3h10, Psma1, Oaz1, Rpgrip1l, Pold4, Neurl4, Ltv1, Fto, Fbrs, Dhcr7, Adnp, 2810408A11Rik, Zfp438, Tex261, Prdx1, Nsun4, Mphosph9, Ctdp1, Mtrfr,
Zpr1, Stox2, H2ac10, Jun, Shq1, Mthfd2, Zfp219, Dscc1, Cdkn1a, Naa50, Brsk1, Atp6v1a, Srebf1, Slc45a4, Phf12, Foxk2, Cse1l, Cep128, Cfl1, Rubcn, Emp1, Tbcb, Polr2i, Lats2, Dglucy,
Auts2, Dnajc11, Snapc5, Rmi2, Fbxl19, Clptm1l, Zfyve1, Vars1, Tsnaxip1, Ranbp10, D17H6S56E-5, Col25a1, Zbtb12, Lmnb2, Ehd1, Chd4, Med31, 4930563E22Rik, Ncln, Lmln, Kctd12, Dgat1, Ecm1, Gapdh, Irf1,
Tcf3, Spmap1, Ing5, Gtpbp2, Eif5, Wdr62, Ctdsp1

Factor: Supt16 (SPT16, facilitates chromatin remodeling subunit)
